Organism: Homo sapiens
Source: Probes & Drugs

Targets (4):
- CCR2 (C-C motif chemokine receptor 2): antagonist; biochemical pActivity 8.2; cellular pActivity 7.82
- CCR7 (C-C motif chemokine receptor 7): biochemical pActivity 8.85
- CXCR3 (C-X-C motif chemokine receptor 3): biochemical pActivity 4.5
- CCR5 (C-C motif chemokine receptor 5): antagonist; biochemical pActivity 7.5; cellular pActivity 8.18

Compound: E-921
